GO term: FAD transmembrane transporter activity
Species: Escherichia coli K-12
Database: Gene Ontology annotations
Description: Enables the directed movement of flavin-adenine dinucleotide (FAD) from one side of a membrane to the other. FAD forms the coenzyme of the prosthetic group of various flavoprotein oxidoreductase enzymes, in which it functions as an electron acceptor by being reversibly converted to its reduced form.
Identifier: GO:0015230
Synonyms: flavin adenine dinucleotide transmembrane transporter activity; flavin-adenine dinucleotide transmembrane transporter activity
Parent terms: is a nucleotide transmembrane transporter activity
Aspect: molecular function
Evidence codes: IDA direct assay

Genes annotated directly (1):
- yeeO (FMN/FAD exporter): enables, IDA PMID:25482085
